Transcription factor: ZNF547 (zinc finger protein 547)
Species: Homo sapiens
Database: DoRothEA, low-confidence levels D and E
Confidence scale: A (highest, curated) to E (lowest, predicted from motifs or co-expression)

Confidence E, positive mode of regulation (478):
AACS, AASDH, ABHD4, ABLIM2, ACER1, ACOT2, ADAMTS17, ADGRB1, ADGRB2, AHNAK2, ALG2, ALKBH1, AMOTL2, ANAPC15, ANGPT4, ANKHD1-EIF4EBP3, ANKRD36B, ANKRD63, ANO7, AP3M2, APBB2, API5, APOB, APOC3, ARHGAP28,
ARHGAP42, ARHGEF10, ARHGEF25, ARID3C, ARMC3, ARMC5, ASB18, ASPNAT, ATP10A, AVIL, B4GALT5, B4GALT7, B9D1, BANF1, BCAP29, BCDIN3D, BCLAF3, BCORL1, BGLAP, BTD, C12orf76, C15orf62, C19orf33, C20orf96, C3orf62,
C6orf62, C8orf76, CA4, CALD1, CAPN3, CASP10, CBFA2T3, CCDC122, CCDC54, CDR2L, CELF5, CENPT, CEP250, CEP83, CFAP97D1, CHRNA1, CHRNA10, CIB1, CLINT1, CLIP4, COA5, CPLX3, CRACR2A, CRIM1, CRYBA2,
CRYGC, CRYGD, CRYGS, CRYZL1, CSTF2T, CTSB, CTSZ, CUEDC2, CXCR2, CXXC1, CYB561, CYB561D1, CYP2W1, CYTH1, DDX3Y, DENND2D, DGCR6L, DHRS12, DIAPH2, DLEU7, DLL3, DNAJB4, DNAJC28, DNASE1L2, DOCK9,
DPP10, DRG1, DTX2, EBAG9, EDA, EEIG2, EHBP1L1, ELK1, EME1, EP400, EPHB1, EPOP, EVI2A, FAABTP, FAM193B, FAM89B, FAT2, FBXO31, FBXO44, FCHSD2, FCRL3, FITM1, FLT3LG, FMN1, FOXG1,
FOXRED2, FRRS1L, GAB2, GAB3, GABARAP, GAL3ST1, GAMT, GARIN1A, GAS2, GBP2, GCNA, GET4, GFI1, GGT7, GJA5, GMNN, GNB1L, GNB3, GNB5, GPR161, GPR179, GPS2, GSTM1, GSTM2, GSTM5,
GTPBP2, H1-6, HBEGF, HBQ1, HEBP2, HINFP, HNRNPM, HSF1, HYLS1, ICE2, IGSF10, IL16, INPP5A, ITSN1, JRKL, KARS1, KATNAL1, KCNIP2, KCNJ14, KCNJ5-AS1, KCNK1, KCNK10, KCNN2, KCNQ3, KCTD6,
KIAA1755, KIF3C, KIR2DL4, KLF10, KLRF2, KPNA2, KRTCAP2, LAP3, LCE1A, LEAP2, LEPR, LILRA1, LILRA6, LILRB1, LILRB2, LILRB3, LIME1, LIMS1, LIMS3, LIN37, LIPT1, LRCH2, LRP2, LRRC66, LYG1,
LZTS1, MALRD1, MAP1S, MAP3K7CL, MAP7D2, MAPK13, MAPKBP1, MARK3, MBOAT7, MCF2L, MDM2, MED15, MED21, MEI1, MEPCE, METRN, MICAL1, MKNK2, MORN3, MPDU1, MPG, MPP1, MRPL27, MRPS30, MSANTD2,
MTCL3, MTRES1, MTUS1, MYT1L, NAA60, NAALAD2, NBPF4, NCOA2, NCOA5, NDUFAF4, NEURL1, NGEF, NHLRC1, NIP7, NOA1, NOX4, NPIPB4, NPLOC4, NRROS, NRXN2, NSD1, NSMF, OLFM3, OLFML2A, ONECUT1,
OR2A5, OR4A15, ORC3, OSTM1, P2RX7, PACC1, PALD1, PARN, PAX8, PAX9, PCDH15, PCGF5, PDCD1, PEPD, PF4, PGBD2, PGLYRP3, PHC2, PIEZO1, PIN1, PITPNA, PKD1, PKDCC, PLA2G15, PLEC,
PLTP, PNPLA7, POGLUT3, POTEE, POTEG, POTEH, POTEI, POTEJ, POTEM, POU3F4, PRAC2, PRDM6, PRKRIP1, PSKH1, PSPN, PTBP2, PTF1A, QRICH1, QRICH2, RASA4, RBM48, RCE1, RGS12, RGS3, RHOA,
RIBC1, RIGI, RIMKLA, RIN2, RNF144A, RNF144B, RNF32, RPP21, RTL10, RTTN, RUNX1T1, SAE1, SAMD8, SAXO4, SCGB3A2, SCN7A, SEC61B, SELENOV, SENP1, SENP6, SEPTIN2, SEPTIN6, SF3B4, SIAH1, SIRT5,
SIRT7, SLC1A6, SLC22A8, SLC23A3, SLC25A10, SLC25A45, SLC25A47, SLC30A1, SLC30A10, SLC38A4, SLC4A11, SLC5A6, SLFN13, SLIRP, SLITRK4, SMARCE1, SMC1A, SMC2, SNCAIP, SNORC, SNUPN, SNX15, SPATA2, SPATA20, SPATA22,
SPEG, SPIDR, SPR, SPRR2G, SRRM5, SRSF1, SRSF6, SS18L1, STARD10, STAT6, STK17A, STK32C, STK38, STK40, SULT1A3, SUN1, SYAP1, SYNE2, SYTL1, TAAR5, TAAR9, TBC1D13, TBX20, TCAP, TCF3,
TCIRG1, TCTA, TEN1-CDK3, TGFBR1, THOC6, THRAP3, TIGD7, TIMELESS, TMC1, TMCC2, TMEM120B, TMEM170A, TMEM204, TMEM216, TMEM81, TMPRSS11D, TNFAIP1, TNFAIP8, TNFRSF17, TNIK, TNRC6B, TRAF3IP2, TRAF7, TRAPPC13, TRIM23,
TRIM3, TRIM64, TRIM64B, TRIM64C, TRIP4, TRPV1, TTC36, TTLL9, TUBA1A, TUBD1, TXNDC12, UBALD1, UBE3D, UCP3, UNC50, UQCC6, USP16, USP21, USP39, VAPB, VASH1, VWC2L, VWDE, WASHC1, WDCP,
WDR45B, WDR5B, WIPI1, WNT3, WWP2, XIRP2, YJEFN3, YY1AP1, ZBED8L, ZBTB1, ZBTB3, ZBTB38, ZBTB41, ZBTB45, ZDHHC23, ZFP3, ZGLP1, ZNF124, ZNF181, ZNF2, ZNF200, ZNF202, ZNF211, ZNF222, ZNF235,
ZNF277, ZNF284, ZNF304, ZNF331, ZNF354A, ZNF385A, ZNF385D, ZNF398, ZNF419, ZNF540, ZNF543, ZNF549, ZNF557, ZNF582, ZNF585B, ZNF597, ZNF607, ZNF655, ZNF671, ZNF691, ZNF736, ZNF761, ZNF766, ZNF781, ZNF814,
ZSCAN9, ZSWIM3, ZZZ3
